Disease: Tip-toe gait
Species: Homo sapiens
Database: DisGeNET, all sources
UMLS: C1843570
Class: Finding

Score 0.1 to 0.3 (11):
- HARS1 (histidyl-tRNA synthetase 1)
- KCNA1 (potassium voltage-gated channel subfamily A member 1)
- MT-TE (mitochondrially encoded tRNA glutamic acid)
- SGCG (sarcoglycan gamma)
- SPAST (spastin)
- DYSF (dysferlin)
- ERLIN1 (ER lipid raft associated 1)
- KIF1C (kinesin family member 1C)
- DDHD2 (DDHD domain containing 2)
- SPG11 (SPG11 vesicle trafficking associated, spatacsin)
- ADSS1 (adenylosuccinate synthase 1)
